Organism: Mus musculus
Source: Alliance of Genome Resources curated wild-type expression
Aspect: anatomical structure

Genes expressed here (12):
- Bmp4 (bone morphogenetic protein 4): (TS22, RNA in situ) PMID:15081361
- Ceacam1 (CEA cell adhesion molecule 1): (TS22, RNA in situ) PMID:2133556
- En1 (engrailed 1): (TS24, RNA in situ) PMID:36417876; (TS28, RNA in situ) PMID:36417876
- Fras1 (Fraser extracellular matrix complex subunit 1): (TS24, RNA in situ) PMID:17240369
- Frem1 (Fras1 related extracellular matrix protein 1): (TS24, RNA in situ) PMID:17240369
- Krt14 (keratin 14): (TS27, immunohistochemistry) PMID:21373883
- Pof1b (premature ovarian failure 1B): (TS24, RNA in situ) PMID:17123869
- Ptn (pleiotrophin): (TS24, immunohistochemistry) PMID:7867507
- Sdc1 (syndecan 1): (TS23, RNA in situ) PMID:8187643
- Spry1 (sprouty RTK signaling antagonist 1): (TS22, RNA in situ) PMID:11731251
- Spry2 (sprouty RTK signaling antagonist 2): (TS22, RNA in situ) PMID:11731251
- Spry4 (sprouty RTK signaling antagonist 4): (TS22, RNA in situ) PMID:11731251

Further genes annotated to more specific terms (26):
Krt86 Ppp1r1a Col1a1 Pde8b Wnt10b Krt5 Fzd6 Zfp704 Daam2 Krt10 Irs2 Hoxc13 Akr1a1 Msx2 Lmx1b Bmp5 Cdh2 Ivl Msx1 Krt6b Dlx5 Sall1 Lgr6 Gas1 Axin2
Shc4

Structure: digit skin
Identifier: EMAPA:32615
Parent terms: part of autopod skin; part of limb digit
Child terms with annotated genes: forelimb digit skin (4); hindlimb digit skin (20); digit dermis (3); digit epidermis (7)
